Organism: Homo sapiens
Source: DSigDB
Evidence: text mining of abstracts

Genes named with it (95):
- ACE (angiotensin I converting enzyme): PMID 22142357, 24015700, 21815157, 22916813, 23754616, 23116847
- AKR1B1 (aldo-keto reductase family 1 member B): PMID 25036971, 20727618, 21115169, 22143993, 21124060, 23681589
- ALB (albumin): PMID 20674496, 21457583, 20599375, 24425932, 20386983, 23268763
- AMY2A (amylase alpha 2A): PMID 20039188, 20495998, 24613924, 20208445, 24587909, 20356181
- APRT (adenine phosphoribosyltransferase): PMID 24892865, 22429449, 22200665, 21538857, 22961847
- ASRGL1 (asparaginase and isoaspartyl peptidase 1): PMID 20653041, 20821031, 24507248, 24919841, 22437492, 21124060
- ATP8A2 (ATPase phospholipid transporting 8A2): PMID 23603314, 23758297, 23284672, 21645200, 21864587, 22566496
- AURKB (aurora kinase B): PMID 24750267, 22727046, 19923236, 20702566, 24550386, 24550386
- BBS9 (Bardet-Biedl syndrome 9): PMID 22118095, 23388097, 21875448, 24758986, 20578553, 23007169
- CBL (Cbl proto-oncogene): PMID 21562241, 21118606, 21152049, 24124573, 22947172, 23434909
- CDKN2A (cyclin dependent kinase inhibitor 2A): PMID 24672727, 22014263, 22837147, 22212091, 22744943
- CFB (complement factor B): PMID 22292282, 21328945, 24375846, 23306421, 23340765, 24607649
- CROT (carnitine O-octanoyltransferase): PMID 20300865, 23874554, 22759898, 20957510, 23085481
- CSN2 (casein beta): PMID 21535599, 23365306, 23365298, 24556287, 20438501, 20395184
- CXCR1 (C-X-C motif chemokine receptor 1): PMID 22534632, 23901531, 23334886, 21800857, 24423496
- CYGB (cytoglobin): PMID 22772589, 23535538, 20223860, 20172221, 24515831
- CYLD (CYLD lysine 63 deubiquitinase): PMID 23073093, 23010048, 20497973, 24507354, 24583210, 24751098
- CYREN (cell cycle regulator of NHEJ): PMID 24030669, 21684593, 25095810, 22079359, 19657653, 22322344
- CYTL1 (cytokine like 1): PMID 23907224, 19767358, 24030689, 24419224, 23950149
- DCLK2 (doublecortin like kinase 2): PMID 21665323, 23780897, 23581288, 23581288, 21789635
- DECR1 (2,4-dienoyl-CoA reductase 1): PMID 20227000, 20659277, 23530131, 24521879, 23233856, 24922965
- DSC2 (desmocollin 2): PMID 23544506, 23911468, 23122095, 20674287, 23461675, 24631551
- ENO1 (enolase 1): PMID 20689770, 22796354, 20951055, 21205184, 21511915
- F3 (coagulation factor III, tissue factor): PMID 22868143, 21574963, 21608525, 22585472, 22722730, 20840513
- F9 (coagulation factor IX): PMID 21539920, 22582297, 21110062, 20581296, 20581296, 20416829
- FEZF1 (FEZ family zinc finger 1): PMID 20956095, 22868211, 24262656, 20376862, 23728367
- G6PC1 (glucose-6-phosphatase catalytic subunit 1): PMID 19340598, 24556257, 24556257, 21854927, 25036091, 24124573
- GAA (alpha glucosidase): PMID 20356844, 25037326, 21924903, 22563462, 23838818, 22819554
- GBE1 (1,4-alpha-glucan branching enzyme 1): PMID 20226381, 22584013, 20156842, 23231535, 22074448, 24702934
- GCG (glucagon): PMID 21660473, 23325922, 22516953, 22990033, 22510681, 22909308
- GCK (glucokinase): PMID 21986563, 23818307, 19340598, 22763699, 24556257, 19894133
- GINS1 (GINS complex subunit 1): PMID 23050430, 22221236, 21736804, 22579924, 21073473, 21342605
- GIP (gastric inhibitory polypeptide): PMID 24195618, 22990033, 21338535, 20009028, 21248198, 22509144
- GLUD1 (glutamate dehydrogenase 1): PMID 20957510, 21254617, 24373015, 24381440, 19844861, 23893023
- GPX1 (glutathione peroxidase 1): PMID 20622018, 20629754, 22484599, 21371616, 20227000, 21745631
- HBB (hemoglobin subunit beta): PMID 20856175, 22413449, 21597065, 22198725, 20180694, 24143048
- HLA-DMA (major histocompatibility complex, class II, DM alpha): PMID 24751086, 23987335, 23618242, 23648028, 23399209, 19904524
- HLA-DRB5 (major histocompatibility complex, class II, DR beta 5): PMID 23498860, 21730357, 23370747, 24670252, 21624979
- HP (haptoglobin): PMID 20158468, 21575065, 21748360, 21401731, 22585472, 21986563
- HPD (4-hydroxyphenylpyruvate dioxygenase): PMID 23231535, 21080044, 24722001, 24893853, 22586995, 21551159
- HSD17B6 (hydroxysteroid 17-beta dehydrogenase 6): PMID 22970111, 23151839, 20056577, 22419827, 20562313, 21124060
- IGFBP1 (insulin like growth factor binding protein 1): PMID 21660473, 20451999, 22510402, 22510402, 23552376, 21854936
- IGLL2P (immunoglobulin lambda like polypeptide 2, pseudogene): PMID 24955418, 23726421, 22541489, 24746128, 24708722, 24681583
- IL6 (interleukin 6): PMID 23365355, 21533627, 24064727, 23849347, 22212091, 21708140
- INS (insulin): PMID 20798767, 21681763, 20438501, 24128470, 23772830, 19231259
- ISCA1 (iron-sulfur cluster assembly 1): PMID 24456533, 20448101, 24027240, 21436381, 23952574, 22720620
- ISCA2 (iron-sulfur cluster assembly 2): PMID 20448101, 24027240, 21436381, 23846875, 23952574, 22720620
- JUP (junction plakoglobin): PMID 21543343, 21535656, 21543340, 23537394, 23246027, 19845879
- KHSRP (KH-type splicing regulatory protein): PMID 21335435, 21400200, 20882321, 22763699, 19894133
- KSR1 (kinase suppressor of ras 1): PMID 21820749, 21398503, 23725012, 22353742, 19666811, 19671710
- LDHA (lactate dehydrogenase A): PMID 22178277, 19930426, 20487096, 23768322, 23688458, 23641341
- LEP (leptin): PMID 21118606, 24613453, 23007169, 22579924, 20739444, 24030518
- LGALS13 (galectin 13): PMID 20729309, 23825376, 19767358, 24030689, 24419224
- LINC01194 (long independently transcribed non-coding RNA 1194): PMID 22037181, 24583210, 21801468, 22226037, 22209109, 24604409
- LNPEP (leucyl and cystinyl aminopeptidase): PMID 24443142, 22347394, 24587516, 24291586, 23717233, 21524537
- LYZ (lysozyme): PMID 22149363, 20518456, 24364928, 22213676, 20206248, 20838527
- MAS1 (MAS1 proto-oncogene, G protein-coupled receptor): PMID 23399169, 23916648, 23442680, 22917081, 21341802, 25037423
- ME3 (malic enzyme 3): PMID 23253482, 21239646, 24642845, 24642845, 19340598, 24453164
- MPO (myeloperoxidase): PMID 20432654, 23878523, 23893794, 24425927, 22126048, 20519173
- MTOR (mechanistic target of rapamycin kinase): PMID 23173928, 23140708, 24563589, 20345188, 21732181, 20630229
- NDUFA5 (NADH:ubiquinone oxidoreductase subunit A5): PMID 25084995, 23151839, 20594612, 20529850, 21088898
- NLK (nemo like kinase): PMID 24656333, 19888555, 21394610, 20712627, 20951055, 22789715
- NPHS1 (NPHS1 adhesion molecule, nephrin): PMID 24298284, 20102672, 23355695, 24556637, 24448765, 21602364
- NRG1 (neuregulin 1): PMID 22921617, 21821807, 21595756, 20407069, 24195597, 23894984
- NUDT11 (nudix hydrolase 11): PMID 24456086, 21345514, 22210900, 22098298, 21624897, 23872660
- OPTN (optineurin): PMID 21735824, 24481987, 20702566, 21627399, 21627399, 22212091
- PCK2 (phosphoenolpyruvate carboxykinase 2, mitochondrial): PMID 23073748, 20159885, 20594612, 22506410, 22209164, 23250627
- PGD (phosphogluconate dehydrogenase): PMID 19967400, 21394610, 23530131, 23530131, 24381440
- PHETA1 (PH domain containing endocytic trafficking adaptor 1): PMID 20658340, 23070708, 24159311, 21114817, 24320233, 22081325
- PLXNA3 (plexin A3): PMID 22417521, 24576979, 20453087, 22444662, 24053807, 23218310
- PNPLA3 (patatin like domain 3, 1-acylglycerol-3-phosphate O-acyltransferase): PMID 22174009, 20739444, 24065043, 21538857, 23775525, 23434909
- POLE2 (DNA polymerase epsilon 2, accessory subunit): PMID 21691153, 22345045, 20700743, 21242321, 21269731, 23950181
- POMGNT2 (protein O-linked mannose N-acetylglucosaminyltransferase 2 (beta 1,4-)): PMID 21723346, 22639368, 24037411, 23503312, 22949876, 22832987
- PPARG (peroxisome proliferator activated receptor gamma): PMID 24516329, 23700364, 23285817, 23173745, 20021700
- PRDX2 (peroxiredoxin 2): PMID 20655739, 20447792, 22134680, 20562313, 20679207
- PRSS3 (serine protease 3): PMID 22062158, 20610177, 22510095, 24804032, 23365314, 24966437
- PYGB (glycogen phosphorylase B): PMID 23524111, 20045390, 21984651, 22414443, 22378944, 24302650
- REXO1L1P (REXO1 like 1, pseudogene): PMID 23291007, 20413182, 23007169, 22173723, 23625120, 22078378
- ROS1 (ROS proto-oncogene 1, receptor tyrosine kinase): PMID 24872158, 24459668, 21826307, 22970232, 20443193, 21192807
- RRBP1 (ribosome binding protein 1): PMID 23112214, 20545713, 21574963, 23718743, 21177722, 24029856
- SERPINF2 (serpin family F member 2): PMID 19492403, 23313175, 23242759, 23725012, 24436064
- SLC25A16 (solute carrier family 25 member 16): PMID 19621984, 23951224, 21708230, 23618232, 23141807, 20148677
- SLC25A20 (solute carrier family 25 member 20): PMID 20560324, 20453894, 21555268, 20206585, 24659177, 24555336
- SLC2A2 (solute carrier family 2 member 2): PMID 21733328, 21854927, 22173993, 23238590, 19820061
- SLC5A1 (solute carrier family 5 member 1): PMID 23879718, 23365289, 22537769, 21854927, 22173993, 23238590
- SLC7A1 (solute carrier family 7 member 1): PMID 23291007, 24425927, 21246811, 22126048, 24344393, 20519173
- SNRPB (small nuclear ribonucleoprotein polypeptides B and B1): PMID 20489247, 20800478, 21700450, 24745900, 23041137, 21045340
- SOD1 (superoxide dismutase 1): PMID 21246811, 24344393, 22153253, 20464297, 21394610, 24069213
- TBX1 (T-box transcription factor 1): PMID 24507321, 20225217, 24560619, 24721100, 24080234, 24045194
- TNF (tumor necrosis factor): PMID 23365355, 23977723, 22174009, 23713278, 24138544, 24709833
- TRAPPC9 (trafficking protein particle complex subunit 9): PMID 22693914, 22609713, 23545700, 24507354, 24982900, 21288549
- TXN (thioredoxin): PMID 20712379, 21454864, 25049942, 23398733, 24166992, 23826742
- UBL4A (ubiquitin like 4A): PMID 22569805, 22763699, 24556257, 24556257, 19894133, 23676915
- USO1 (USO1 vesicle transport factor): PMID 23442680, 21341802, 22580694, 23601409, 24838076, 23545089
- WDTC1 (WD and tetratricopeptide repeats 1): PMID 23888098, 24892865, 21864587, 24211386, 21492454, 22321318

Compound: Cornstarch
